TMCC1-AS1
Homo sapiens, Enrichr library lncHUB lncRNA Co-Expression

Set type: genes whose expression correlates most with the named gene across public RNA-seq samples
Resource: https://amp.pharm.mssm.edu/lnchub/

Genes (100):
- GCSAML (germinal center associated signaling and motility like)
- PLCB2 (phospholipase C beta 2)
- LRRC37B (leucine rich repeat containing 37B)
- PRAM1 (PML-RARA regulated adaptor molecule 1)
- TAS2R10 (taste 2 receptor member 10)
- PIK3R6 (phosphoinositide-3-kinase regulatory subunit 6)
- RNF24 (ring finger protein 24)
- C11orf21 (chromosome 11 open reading frame 21)
- DIP2A (DIP2 acetate--CoA ligase A)
- CSF3R (colony stimulating factor 3 receptor)
- GOLGA8R (golgin A8 family member R)
- FLT3 (fms related receptor tyrosine kinase 3)
- SPN (sialophorin)
- TAOK3 (TAO kinase 3)
- FAM229A (family with sequence similarity 229 member A)
- GOLGA8H (golgin A8 family member H)
- SPDYE9 (speedy/RINGO cell cycle regulator family member E9)
- MSH5 (mutS homolog 5)
- CYB5R5 (cytochrome b5 reductase 5 (putative))
- CELF2 (CUGBP Elav-like family member 2)
- OGT (O-linked N-acetylglucosamine (GlcNAc) transferase)
- NRROS (negative regulator of reactive oxygen species)
- DISC1 (DISC1 scaffold protein)
- METAP1D (methionyl aminopeptidase type 1D, mitochondrial)
- GOLGA8K (golgin A8 family member K)
- GPSM1 (G protein signaling modulator 1)
- ARRDC5 (arrestin domain containing 5)
- NPIPB5 (nuclear pore complex interacting protein family member B5)
- POLG2 (DNA polymerase gamma 2, accessory subunit)
- NFE2 (nuclear factor, erythroid 2)
- NPIPB9 (nuclear pore complex interacting protein family member B9)
- ZNF333 (zinc finger protein 333)
- DET1 (DET1 partner of COP1 E3 ubiquitin ligase)
- ZKSCAN7 (zinc finger with KRAB and SCAN domains 7)
- CCDC200 (coiled-coil domain containing 200)
- C12orf76 (chromosome 12 open reading frame 76)
- SYNGAP1 (synaptic Ras GTPase activating protein 1)
- ATP8B4 (ATPase phospholipid transporting 8B4 (putative))
- PRR3 (proline rich 3)
- CCDC62 (coiled-coil domain containing 62)
- DENND4B (DENN domain containing 4B)
- GAPT (GRB2 binding adaptor protein, transmembrane)
- PIKFYVE (phosphoinositide kinase, FYVE-type zinc finger containing)
- SUGP2 (SURP and G-patch domain containing 2)
- TSSK3 (testis specific serine kinase 3)
- SPDYE3 (speedy/RINGO cell cycle regulator family member E3)
- FAM186B (family with sequence similarity 186 member B)
- LRRC37A (leucine rich repeat containing 37A)
- ATG16L2 (autophagy related 16 like 2)
- TEC (tec protein tyrosine kinase)
- NPIPB6 (nuclear pore complex interacting protein family member B6)
- BAHCC1 (BAH domain and coiled-coil containing 1)
- GOLGA8O (golgin A8 family member O)
- TSSK4 (testis specific serine kinase 4)
- ZNF445 (zinc finger protein 445)
- PHF21A (PHD finger protein 21A)
- DNHD1 (dynein heavy chain domain 1)
- NPIPB2 (nuclear pore complex interacting protein family member B2)
- CCDC88A (coiled-coil and HOOK domain protein 88A)
- TSPAN32 (tetraspanin 32)
- RGS18 (regulator of G protein signaling 18)
- CARD8 (caspase recruitment domain family member 8)
- S100Z (S100 calcium binding protein Z)
- PNISR (PNN interacting serine and arginine rich protein)
- RNF220 (ring finger protein 220)
- GOLGA8N (golgin A8 family member N)
- ITGA4 (integrin subunit alpha 4)
- FAM216A (family with sequence similarity 216 member A)
- CNTRL (centriolin)
- NKTR (natural killer cell triggering receptor)
- SEC31B (SEC31 homolog B, COPII component)
- RBM5 (RNA binding motif protein 5)
- ZNF660 (zinc finger protein 660)
- TGFBRAP1 (transforming growth factor beta receptor associated protein 1)
- FAM228B (family with sequence similarity 228 member B)
- LINGO3 (leucine rich repeat and Ig domain containing 3)
- ZEB2 (zinc finger E-box binding homeobox 2)
- ZNF439 (zinc finger protein 439)
- GOLGA8Q (golgin A8 family member Q)
- PRSS57 (serine protease 57)
- HMBOX1 (homeobox containing 1)
- SPDYE8 (speedy/RINGO cell cycle regulator family member E8)
- RSKR (ribosomal protein S6 kinase related)
- ZNF169 (zinc finger protein 169)
- STRADA (STE20 related adaptor alpha)
- EBLN2 (endogenous Bornavirus like nucleoprotein 2)
- C20orf203 (chromosome 20 open reading frame 203)
- HSH2D (hematopoietic SH2 domain containing)
- NPIPB8 (nuclear pore complex interacting protein family member B8)
- GAB3 (GRB2 associated binding protein 3)
- TCEANC2 (transcription elongation factor A N-terminal and central domain containing 2)
- ANKRD28 (ankyrin repeat domain 28)
- PGBD4 (piggyBac transposable element derived 4)
- DNAH1 (dynein axonemal heavy chain 1)
- ZNF70 (zinc finger protein 70)
- TEX52 (testis expressed 52)
- CD33 (CD33 molecule)
- OSGEPL1 (O-sialoglycoprotein endopeptidase like 1)
- GOLGA8T (golgin A8 family member T)
- MPHOSPH9 (M-phase phosphoprotein 9)
